secondary Parkinson disease
Xenopus laevis, Alliance of Genome Resources disease annotations

Conditions which feature clinical manifestations resembling primary Parkinson's disease that are caused by a known or suspected condition. Examples include parkinsonism caused by vascular injury, drugs, trauma, toxin exposure, neoplasms, infections and degenerative or hereditary conditions. Clinical features may include bradykinesia, rigidity, parkinsonian gait, and masked facies. In general, tremor is less prominent in secondary parkinsonism than in the primary form. (From Joynt, Clinical Neurology, 1998, Ch38, pp39-42)

Identifier: DOID:13548
Synonyms: atherosclerotic parkinsonism; disorder presenting primarily with parkinsonism; secondary Parkinson's disease; secondary parkinsonism; Secondary Vascular Parkinson's Disease; secondary vascular Parkinson disease
Parent terms: is a Parkinsonism; is a neurodegenerative disease
Evidence codes: IEA electronic annotation

Associated genes (1):
- ptrhd1.L (peptidyl-tRNA hydrolase domain containing 1 L homeolog): implicated via orthology, IEA based on PTRHD1 (Hsa)
